Organism: Homo sapiens
Source: miEAA, miRTarBase mature

microRNAs (39):
hsa-miR-651-5p, hsa-miR-6131, hsa-miR-655-5p, hsa-miR-6821-3p, hsa-miR-6513-3p, hsa-miR-203b-3p, hsa-miR-7113-3p, hsa-miR-1258, hsa-miR-6790-3p, hsa-miR-378a-3p, hsa-miR-1304-3p, hsa-miR-374b-5p, hsa-miR-4696, hsa-miR-3663-5p, hsa-miR-4308, hsa-miR-4282, hsa-miR-6851-5p, hsa-miR-4443, hsa-miR-19a-3p, hsa-miR-19b-3p, hsa-miR-7158-3p, hsa-miR-606, hsa-miR-6515-5p, hsa-miR-6791-5p, hsa-miR-3163,
hsa-miR-23b-5p, hsa-miR-9-5p, hsa-miR-4292, hsa-miR-4635, hsa-miR-92a-3p, hsa-miR-6890-3p, hsa-miR-6742-3p, hsa-miR-4772-3p, hsa-miR-23a-5p, hsa-miR-6777-3p, hsa-miR-5700, hsa-miR-374a-5p, hsa-miR-3689d, hsa-miR-888-3p

microRNA set: KIAA1468
